microRNA set: SNX21
Species: Homo sapiens
Database: miEAA, NPInter mature

microRNAs (19):
hsa-miR-1267 hsa-miR-1268a hsa-miR-1289 hsa-miR-134-5p hsa-miR-151a-3p hsa-miR-1914-3p hsa-miR-2117 hsa-miR-26b-3p hsa-miR-3137 hsa-miR-3164 hsa-miR-3180-3p hsa-miR-3198 hsa-miR-4257 hsa-miR-4267 hsa-miR-4323 hsa-miR-488-3p hsa-miR-631 hsa-miR-661 hsa-miR-665
